sarcomere
Macaca mulatta, Gene Ontology annotations

The repeating unit of a myofibril in a muscle cell, composed of an array of overlapping thick and thin filaments between two adjacent Z discs.

Identifier: GO:0030017
Parent terms: is a cellular anatomical structure; part of myofibril
Child terms with annotated genes: striated muscle myosin thick filament (2); striated muscle thin filament (23); A band (29); I band (107)
Aspect: cellular component
Evidence codes: IBA biological aspect of ancestor; IEA electronic annotation

Genes annotated directly (4):
- SYNE1 (spectrin repeat containing nuclear envelope protein 1): is active in, IBA | located in, IEA
- ACTC1 (actin alpha cardiac muscle 1): is active in, IBA | located in, IEA
- ABRA (actin binding Rho activating protein): located in, IEA | is active in, IBA
- LRRC10 (leucine rich repeat containing 10): is active in, IBA | located in, IEA

Genes annotated directly: located in, IEA (32):
- MYBPC3 (myosin binding protein C3)
- MYH6 (myosin heavy chain 6)
- MMP2 (matrix metallopeptidase 2)
- ARHGEF25 (Rho guanine nucleotide exchange factor 25)
- TMOD1 (tropomodulin 1)
- ILK (integrin linked kinase)
- CALM1 (calmodulin 1)
- PYROXD1 (pyridine nucleotide-disulphide oxidoreductase domain 1)
- ACTA1 (actin alpha 1, skeletal muscle)
- MTM1 (myotubularin 1)
- MYOM1 (myomesin 1)
- LMAN1 (lectin, mannose binding 1)
- ADPRHL1 (ADP-ribosylhydrolase like 1)
- ACTN3 (actinin alpha 3)
- SQSTM1 (sequestosome 1)
- TCAP (titin-cap)
- CALM3 (calmodulin 3)
- MYBPHL (myosin binding protein H like)
- DCTN4 (dynactin subunit 4)
- ACTN1 (actinin alpha 1)
- SIMC1 (SUMO interacting motifs containing 1)
- CAPZB (capping actin protein of muscle Z-line subunit beta)
- ACTN2 (actinin alpha 2)
- ABCC9 (ATP binding cassette subfamily C member 9)
- CALM2 (calmodulin 2)
- TMEFF1 (transmembrane protein with EGF like and two follistatin like domains 1)
- ARF1 (ADP ribosylation factor 1)
- MYH13 (myosin heavy chain 13)
- MTMR12 (myotubularin related protein 12)
- LMOD1 (leiomodin 1)
- RYR2 (ryanodine receptor 2)
- LMOD2 (leiomodin 2)

Further genes annotated to more specific terms (135):
A0A5F8APL3, A0A5F8APT4, A0A5F8ATV9, ACTN4, AKAP4, ANKRD1, ANKRD2, ANKRD23, ASB2, ATP2B4, BAG3, BMP10, C9H10orf71, CACNA1D, CACNA1S, CASQ1, CASQ2, CFL2, CMYA5, CRYAB, CSRP2, CSRP3, CTNNB1, DES, DNAJB4,
DNAJB6, DST, FBP2, FBXO32, FHL3, FKBP1A, FKBP1B, FRG1, GGPS1, GLRX3, H9H3N9, HOMER1, HSPB1, IGFN1, IGSF22, ITGB1BP2, JPH1, JPH2, JUP, KAT2B, KCNN1, KCNN2, KCNN3, KLHL40, KLHL41,
KRT19, KY, LDB3, LMOD3, LOC698743, LOC708538, LRRC39, MYBPC1, MYBPC2, MYBPH, MYL12B, MYL3, MYL4, MYL7, MYL9, MYO18B, MYOM2, MYOM3, MYOZ1, MYOZ2, MYOZ3, MYPN, MYZAP, NBR1, NDST1,
NEBL, NEXN, NOS1, NRAP, PALLD, PARVA, PARVB, PDLIM1, PDLIM2, PDLIM3, PDLIM4, PDLIM5, PDLIM7, PGM5, PKD2L2, PLEC, PPP1R12A, PPP1R12B, PPP2R5A, PPP3CB, PVALEF, REM1, RYR1, RYR3, SCN1A,
SCN3B, SCN5A, SMN1, SMPX, SMTNL1, SPTAN1, SPTBN1, SRI, STUB1, SYNC, SYNE2, SYNPO2, SYNPO2L, TMOD2, TMOD3, TMOD4, TNNC1, TNNC2, TNNI1, TNNI2, TNNI3, TNNT1, TNNT2, TNNT3, TPM1,
TPM2, TPM3, TPM4, TRIM32, TRIM54, TRIM63, TTN, TUFT1, UNC45B, XIRP2
